Organism: Sus scrofa
Source: Gene Ontology annotations
Aspect: biological process
Evidence codes: IBA biological aspect of ancestor; IEA electronic annotation

Genes annotated directly (7):
- DCP1A: involved in, IEA
- DCP1B: involved in, IEA
- DCP2: involved in, IEA; IBA
- DCPS (decapping enzyme, scavenger): involved in, IEA; IBA
- LSM1 (LSM1 homolog, mRNA degradation associated): involved in, IBA
- PATL1 (PAT1 homolog 1, processing body mRNA decay factor): involved in, IEA
- SPG11 (SPG11 vesicle trafficking associated, spatacsin): involved in, IEA; IBA

GO term: deadenylation-dependent decapping of nuclear-transcribed mRNA
Cleavage of the 5'-cap of a nuclear mRNA triggered by shortening of the poly(A) tail to below a minimum functional length.
Identifier: GO:0000290
Synonyms: deadenylation-dependent decapping of nuclear mRNA; deadenylylation-dependent decapping
Parent terms: is a nuclear-transcribed mRNA catabolic process; is a mRNA methylguanosine-cap decapping; part of nuclear-transcribed mRNA catabolic process, deadenylation-dependent decay
